THO complex part of transcription export complex
Schizosaccharomyces pombe, Gene Ontology annotations

The THO complex when it is part of the TREX (TRanscription EXport) complex that is involved in coupling transcription to export of mRNAs to the cytoplasm. In S. cerevisiae, it is composed of four subunits: Hpr1, Tho2, Thp1, and Mft1, while the human complex is composed of 7 subunits.

Identifier: GO:0000445
Synonyms: THO complex part of TREX complex
Parent terms: is a THO complex; part of transcription export complex
Aspect: cellular component
Evidence codes: IBA biological aspect of ancestor; IEA electronic annotation; ISO sequence orthology; ISS sequence or structural similarity

Genes annotated directly (6):
- tho2 (THO complex subunit Tho2): part of, IBA
- tho1 (THO complex subunit Tho1): part of, ISO; IBA
- tho3 (THO complex subunit Tho3): part of, IBA
- tho5 (THOC5-like protein): part of, ISS
- tho4 (THO complex subunit): part of, ISO
- tho7 (THO complex subunit Tho7): part of, IEA; IBA
